GO term: negative regulation of peptide secretion
Species: Bos taurus
Database: Gene Ontology annotations
Description: Any process that stops, prevents, or reduces the frequency, rate, or extent of peptide secretion.
Identifier: GO:0002792
Synonyms: down regulation of peptide secretion; down-regulation of peptide secretion; downregulation of peptide secretion
Parent terms: is a regulation of peptide secretion; is a negative regulation of secretion
Regulates: negatively regulates peptide secretion
Child terms with annotated genes: negative regulation of peptide hormone secretion (14)
Aspect: biological process
Evidence codes: IEA electronic annotation

Genes annotated directly (1):
- CD74 (CD74 molecule): involved in, IEA

Further genes annotated to more specific terms (14):
SRRM3 FKBP1B DRD2 PIM3 LEP KCNB1 SIRT4 ABCC8 ADRA2A CHGA IRS1 FOXO1 INHBB GHRL
